Corndogvirus corndog: curated Gene Ontology annotations
Source: UniProt-GOA
Evidence codes: IDA direct assay

double-stranded DNA binding (molecular function, GO:0003690)
- 87 (Protein Ku): enables, IDA PMID:16949369
